Organism: Homo sapiens
Source: miEAA, NPInter mature

microRNAs (6):
hsa-miR-18a-3p hsa-miR-212-5p hsa-miR-18b-5p hsa-miR-582-3p hsa-miR-34c-5p hsa-miR-132-3p

microRNA set: RP11-69L16.4
